Organism: Rattus norvegicus
Source: Gene Ontology annotations
Aspect: biological process
Evidence codes: IBA biological aspect of ancestor; IDA direct assay; IEA electronic annotation; IEP expression pattern; IGI genetic interaction; IMP mutant phenotype; ISO sequence orthology; ISS sequence or structural similarity

Genes annotated directly (178):
- Abl1: acts upstream of or within, ISO | involved in, IMP PMID:15474370; IEA; ISO
- Ace: involved in, IMP PMID:19301230
- Adam10: involved in, IMP PMID:21503882
- Adam17: involved in, IMP PMID:21503882
- Adcy10: involved in, IMP PMID:19336406
- Adm: involved in, IMP PMID:15229133
- Adrb1: involved in, IMP PMID:17143192; IEA
- Adrb2: involved in, IMP PMID:15591297; IEA
- Ager: involved in, IMP PMID:19910580
- Ahr: involved in, IMP PMID:32913241
- Aifm2: involved in, IBA; IEA; ISO
- Akt1: involved in, IMP PMID:20403980
- Anxa1: involved in, IMP PMID:8607818
- Anxa5: involved in, IDA PMID:15537503
- Apbb1: involved in, IMP (occurs in cerebellar granule cell; occurs in nucleus) PMID:25342469; ISS; ISO
- App: acts upstream of, ISO | involved in, ISO
- Bak1 (BCL2-antagonist/killer 1): acts upstream of or within, ISO | involved in, IEA; ISO
- Bard1: involved in, IDA PMID:15240424; ISS; ISO
- Bax: acts upstream of or within, ISO | involved in, IMP PMID:20385067; IDA PMID:9804769; ISS; IEA; 1 more
- Bbc3 (Bcl-2 binding component 3): acts upstream of or within, ISO | involved in, IEA
- Bcl10: involved in, IDA PMID:10753917; IEA; ISO
- Bcl2l1: acts upstream of or within, ISO | involved in, IMP PMID:22158476; IBA
- Bcl2l10: acts upstream of or within, ISO | involved in, IBA
- Bcl2l11: acts upstream of or within, ISO | involved in, IMP PMID:12388545; IMP PMID:9731710; IBA; ISO
- Bid: acts upstream of or within, ISO | involved in, IMP PMID:17893612; IEA; ISO
- Bmf: acts upstream of or within, ISO | involved in, IBA; ISO
- Bnip3: involved in, IMP PMID:16645637; IMP PMID:17980495; IEA; ISS; 2 more
- Bnip3l: acts upstream of or within, ISO | involved in, IMP PMID:15695738; IEA; ISO
- Bok: involved in, IDA PMID:9356461; IBA; IEA; ISO
- C6: involved in, IMP PMID:10807586
- Capn10: involved in, IMP PMID:15936930
- Casp1: involved in, IMP PMID:15663890; IBA; IEA
- Casp3: involved in, IMP PMID:17869439; IEA; ISO
- Casp6: involved in, IMP PMID:12606487; ISS; IEA; ISO
- Casp8: acts upstream of or within, ISO | involved in, ISS; IEA; ISO
- Casp9: involved in, IMP PMID:17869439; IEA; ISO
- Cdk19: involved in, IMP PMID:23703121
- Cdk4: involved in, IMP PMID:18353414
- Cdkn2a: involved in, IMP PMID:22020338; ISS; ISO
- Cnr1: involved in, IMP PMID:19560819
- Creb1: involved in, IMP PMID:24189100
- Ctrb1: involved in, IMP PMID:18211899
- Cyp1b1: involved in, IEP PMID:18336843; ISO
- Dapk3: involved in, IDA PMID:10602480; IBA; ISO
- Daxx: involved in, IMP PMID:21572393
- Ddit3: involved in, IMP PMID:15826945
- Ddx19a: involved in, IDA PMID:15361827
- Ddx20: acts upstream of or within, ISO | involved in, IEA; ISO
- Dhodh (dihydroorotate dehydrogenase): involved in, IMP PMID:15182735
- Dusp1 (dual specificity phosphatase 1): involved in, IMP PMID:9228085
- Dusp6: involved in, IBA; IEA; ISO
- Eef1a1: involved in, IMP PMID:16319173
- Egln1: involved in, IDA PMID:12675908
- Eif2ak2: involved in, IMP PMID:18535002
- Eif2b5: involved in, IMP PMID:11756553
- Epha7: involved in, IMP PMID:16983667; IEA
- Esr2: involved in, IDA PMID:22025007
- Fam72a: acts upstream of or within, IDA PMID:19755123
- Fas (Fas cell surface death receptor): involved in, IMP PMID:19823951; IMP PMID:19902128; ISO
- Faslg: acts upstream of or within, ISO | involved in, ISO
- Flcn: involved in, ISS
- Folh1 (folate hydrolase 1): involved in, IMP PMID:12876198
- Fosl1 (FOS like 1, AP-1 transcription factor subunit): involved in, IMP PMID:14597411
- Foxl2 (forkhead box L2): acts upstream of or within, ISO | involved in, ISO
- Fto: involved in, IMP PMID:30835997
- Gal: involved in, IDA PMID:12119556
- Gper1: involved in, IMP PMID:22975889; IDA PMID:23907461
- Gsk3b: involved in, IDA PMID:12393899; IMP PMID:12808104
- Hif1a: involved in, IMP PMID:20224844
- Hmgb1: involved in, IMP PMID:16407300; ISO
- Hpgd: involved in, IDA PMID:22580984
- Hrk: involved in, ISS; IBA; IEA; ISO
- Htra2: involved in, IMP PMID:16978742; IBA; IEA; ISO
- Id3 (inhibitor of DNA binding 3): involved in, IMP PMID:11348870
- Ifng: involved in, IDA PMID:12931271
- Igf2r: involved in, IMP PMID:19095737
- Igfbp3: involved in, IMP PMID:15935983; ISS; ISO
- Il18: involved in, IMP PMID:22001439
- Il1b: involved in, IMP PMID:16038625; IDA PMID:22270046
- Ing4: involved in, IBA; IEA; ISO
- Ireb2: involved in, IMP PMID:32112499
- Irf1: involved in, IMP PMID:21261980
- Irf8 (interferon regulatory factor 8): involved in, IDA PMID:21261980
- Itpr1: involved in, IMP PMID:28072885; ISO
- Jak2: involved in, IMP PMID:16269269; IEA
- Jun: involved in, IMP PMID:12441106
- Katnb1: involved in, IMP PMID:17351128
- Klk1: involved in, IMP PMID:17015177
- Klrk1: involved in, IMP PMID:15048723
- Lcn2: involved in, IGI with Pla2g4c PMID:26013918
- Ldha: involved in, IDA PMID:9465046
- Lpar1: involved in, IMP PMID:16890224; IMP PMID:18978343
- Lta: involved in, IMP PMID:9798700
- Lzts2: involved in, IDA PMID:17351128
- Map2k4: involved in, IMP PMID:12029621
- Map2k6: involved in, IMP PMID:12029621
- Map3k1 (mitogen-activated protein kinase kinase kinase 1): involved in, IMP PMID:17101801
- Map3k10: involved in, IMP PMID:15069087; IBA
- Map3k11: involved in, IMP PMID:15069087
- Map3k9: involved in, IMP PMID:15069087
- Mapk8 (mitogen-activated protein kinase 8): involved in, IEP PMID:16699462; IBA
- Mapk9: involved in, IMP PMID:12029621; IMP PMID:15504737
- Mir106a: involved in, IMP PMID:29536180
- Mir17: involved in, IMP PMID:29536180
- Mir29a: involved in, IDA (occurs in pancreatic acinar cell) PMID:27239114; ISO
- Mir320a: involved in, IMP PMID:25268616
- Mllt11: involved in, ISS; IEA
- Mmp2: involved in, IDA PMID:16857167
- Mst1: involved in, IMP PMID:21572393
- Msx2 (msh homeobox 2): involved in, IMP PMID:12205674
- Nell1: involved in, IDA PMID:14672347
- Nf1: acts upstream of or within, ISO | involved in, ISS
- Nfatc3 (nuclear factor of activated T-cells 3): involved in, IMP PMID:30980393
- Ngfr: involved in, IMP PMID:21539892; IEA
- Nod1: involved in, IDA PMID:23028889
- Nos2: involved in, IMP PMID:12208351
- Nos3: involved in, IMP PMID:21792926
- Nox4 (NADPH oxidase 4): involved in, IMP PMID:18848961
- Nsmaf: involved in, IDA PMID:12637370
- Ntsr1: involved in, IMP PMID:18063561
- Oga: involved in, IMP PMID:16899550
- Pawr: involved in, IMP PMID:10428045
- Pde5a: involved in, IMP PMID:19474186
- Pdgfrb: involved in, IMP PMID:10458478
- Phlda1: involved in, IDA PMID:10428057; IEA; IBA
- Phlda3: involved in, IEA; ISS; IBA; ISO
- Pla2g4a: involved in, IMP PMID:15486059
- Pmaip1: acts upstream of or within, ISO | involved in, IMP PMID:18614532; IEA; ISO
- Pparg: involved in, IMP PMID:16202214
- Ppp1r15a: involved in, IDA PMID:12813455; IMP PMID:16206274
- Prkcd: involved in, IMP PMID:12663471; IEA
- Prkn: involved in, IMP PMID:28673964
- Pten (phosphatase and tensin homolog): involved in, IMP PMID:16502258
- Ptgs2: involved in, IMP PMID:17828456; IMP PMID:22306367
- Ptn: involved in, IMP PMID:17925408
- Ptprf: involved in, IDA PMID:9501065
- Rhob: involved in, ISS; IEA
- Ripk2: acts upstream of or within, ISO | involved in, IEA
- Rps29: involved in, IDA PMID:11032747
- Rxra: involved in, IMP PMID:16344269
- S100b: involved in, IMP PMID:17639288
- Sav1: acts upstream of or within, ISO | involved in, IBA
- Scp2: involved in, IDA PMID:16772292
- Serpina3c: involved in, IDA PMID:12743698
- Slc9a1: involved in, IMP PMID:22407349
- Slk: involved in, IMP PMID:21572393
- Smpd1: involved in, IMP PMID:12816958; IEA; ISO
- Src: involved in, IMP PMID:10698670; IDA PMID:15322113
- Stat1: acts upstream of or within positive effect, ISO
- Stat4: acts upstream of or within positive effect, ISO
- Steap3: involved in, IDA PMID:10969787
- Stk3: acts upstream of or within, ISO | involved in, IBA
- Stk4: acts upstream of or within, ISO | involved in, IEA; ISO
- Tbx20: involved in, IMP PMID:27572266
- Tfpt: involved in, IDA PMID:10644725; IBA
- Tgfb1: involved in, IDA PMID:16157589; IMP PMID:16532270
- Tgfb2: involved in, IMP PMID:16532270; IEA
- Tgfb3: acts upstream of or within, ISO | involved in, IDA PMID:11002343; IMP PMID:16532270
- Tgm2: involved in, IMP PMID:11073883; ISS; IBA; ISO
- Tlr3: involved in, IEP PMID:16027122
- Tlr4: involved in, IMP PMID:16272348
- Tnf: involved in, IMP PMID:16269520; IMP PMID:24598936; IEA; ISO
- Tnfsf10: involved in, IMP PMID:19385008; ISO
- Tomm22: involved in, IMP PMID:18687331
- Tomm40: involved in, IMP PMID:18687331
- Tp53: acts upstream of or within, ISO | involved in, IMP PMID:16688778; ISS; ISO
- Tp73: involved in, IMP PMID:15716325
- Trim35: acts upstream of or within, ISO | involved in, IBA; ISO
- Trpm7: involved in, IMP PMID:19734892
- Trpv1: involved in, IMP PMID:18996081
- Tsc22d1: acts upstream of or within, ISO | involved in, ISS; ISO
- Tspo: involved in, IMP PMID:15284300
- Txnip: involved in, IMP PMID:16172122
- Txnrd1: involved in, IMP PMID:12574159
- Ubd: involved in, ISS; IBA; ISO
- Usp7: involved in, IDA PMID:16328052
- Zbp1: involved in, ISS; IBA; ISO
- Zmat3: involved in, IDA PMID:9250682

Genes annotated directly: acts upstream of or within, ISO (61):
- Acvr1c (activin A receptor type 1C)
- Aldh1a1 (aldehyde dehydrogenase 1 family, member A1)
- Aldh1a2 (aldehyde dehydrogenase 1 family, member A2)
- Aldh1a3 (aldehyde dehydrogenase 1 family, member A3)
- Apbb2 (amyloid beta precursor protein binding family B member 2)
- Apc (APC regulator of WNT signaling pathway)
- B4galt1 (beta-1,4-galactosyltransferase 1)
- Bclaf1 (BCL2-associated transcription factor 1)
- Bmp2 (bone morphogenetic protein 2)
- Bmp4 (bone morphogenetic protein 4)
- Bmp7 (bone morphogenetic protein 7)
- Camk1d (calcium/calmodulin-dependent protein kinase ID)
- Ccar1 (cell division cycle and apoptosis regulator 1)
- Ccn1 (cellular communication network factor 1)
- Degs1 (delta(4)-desaturase, sphingolipid 1)
- Dffa (DNA fragmentation factor subunit alpha)
- Eef1a2 (eukaryotic translation elongation factor 1 alpha 2)
- Eif5a (eukaryotic translation initiation factor 5A)
- Endog (endonuclease G)
- Erbb4 (erb-b2 receptor tyrosine kinase 4)
- Frzb (frizzled-related protein)
- Grin1 (glutamate ionotropic receptor NMDA type subunit 1)
- Grin2a (glutamate ionotropic receptor NMDA type subunit 2A)
- Hmox1 (heme oxygenase 1)
- Ido1 (indoleamine 2,3-dioxygenase 1)
- Il24 (interleukin 24)
- Ing5 (inhibitor of growth family, member 5)
- Inpp5d (inositol polyphosphate-5-phosphatase D)
- Itga6 (integrin subunit alpha 6)
- Itgb1 (integrin subunit beta 1)
- Lrp6 (LDL receptor related protein 6)
- Men1 (menin 1)
- Mmp9 (matrix metallopeptidase 9)
- Muc2 (mucin 2, oligomeric mucus/gel-forming)
- Nfatc4 (nuclear factor of activated T-cells 4)
- Notch1 (notch receptor 1)
- Notch2 (notch receptor 2)
- Nr4a1 (nuclear receptor subfamily 4, group A, member 1)
- Ntrk3 (neurotrophic receptor tyrosine kinase 3)
- P2rx7 (purinergic receptor P2X 7)
- Pdcd1 (programmed cell death 1)
- Plscr1 (phospholipid scramblase 1)
- Pou4f1 (POU class 4 homeobox 1)
- Prkdc (protein kinase, DNA-activated, catalytic subunit)
- Psen1 (presenilin 1)
- Psen2 (presenilin 2)
- Pxt1 (peroxisomal testis enriched protein 1)
- Rarb (retinoic acid receptor, beta)
- Rarg (retinoic acid receptor, gamma)
- Rassf2 (Ras association domain family member 2)
- Rassf6 (Ras association domain family member 6)
- Sp110 (SP110 nuclear body protein)
- Spink2 (serine peptidase inhibitor, Kazal type 2)
- Syce3 (synaptonemal complex central element protein 3)
- Tcf7l2 (transcription factor 7 like 2)
- Tex261 (testis expressed 261)
- Tp53inp1 (tumor protein p53 inducible nuclear protein 1)
- Uaca (uveal autoantigen with coiled-coil domains and ankyrin repeats)
- Unc5c (unc-5 netrin receptor C)
- Wnt11 (Wnt family member 11)
- Zfp346 (zinc finger protein 346)

Genes annotated directly: involved in, ISS; ISO (20):
- Ahcyl1 (adenosylhomocysteinase-like 1)
- Arhgef7 (Rho guanine nucleotide exchange factor 7)
- Atg7 (autophagy related 7)
- Calhm2 (calcium homeostasis modulator family member 2)
- Clu (clusterin)
- Ctnnb1 (catenin beta 1)
- Dab2ip (DAB2 interacting protein)
- Dcun1d3 (defective in cullin neddylation 1 domain containing 3)
- F2r (coagulation factor II (thrombin) receptor)
- Foxo1 (forkhead box O1)
- Gpld1 (glycosylphosphatidylinositol specific phospholipase D1)
- Hrg (histidine-rich glycoprotein)
- Hrgl1 (histidine-rich glycoprotein like 1)
- Neurod1 (neuronal differentiation 1)
- Oma1 (OMA1 zinc metallopeptidase)
- Ppid (peptidylprolyl isomerase D)
- Rack1 (receptor for activated C kinase 1)
- Rnps1 (RNA binding protein with serine rich domain 1)
- Tmem196 (transmembrane protein 196)
- Wt1 (WT1 transcription factor)

Genes annotated directly: involved in, IBA (8):
- Bcl2 (BCL2, apoptosis regulator)
- Bcl2a1 (BCL2-related protein A1)
- Bcl2l2 (Bcl2-like 2)
- Dapk2 (death-associated protein kinase 2)
- Htra1 (HtrA serine peptidase 1)
- Htra4 (HtrA serine peptidase 4)
- Lats1 (large tumor suppressor kinase 1)
- Lats2 (large tumor suppressor kinase 2)

Genes annotated directly: involved in, IEA (6):
- Casp4 (caspase 4)
- Casp14 (caspase 14)
- Tnfrsf1a (TNF receptor superfamily member 1A)
- Casp12 (caspase 12)
- Phlda2 (pleckstrin homology-like domain, family A, member 2)
- Pdcd5l1 (programmed cell death 5 like 1)

Genes annotated directly: involved in, ISO (71):
Acin1, Arl6ip5, Atf6, C11h3orf38, Cops5, Csrnp3, Ctnnbl1, Ctsd, Ddx3x, Dkkl1, Dnaja3, Eef1e1, Ercc3, Fam162a, Fank1, Foxa1, Gadd45a, Gramd4, Hoxa5, Htt, Ifit2, Il6, Ip6k2, Kcnma1, Lgals1,
Lgals2, Map3k5, Mcl1, Mir137, Mir15b, Mir16-2, Mir195, Mir204, Mir21, Mir221, Mir29b-3, Mir29b1, Mir29b2, Mir451a, Mir92a1, Mir92a2, Mnda, Moap1, Mtch1, Net1, Pip5kl1, Ptpa, Rbck1, Rps6, Rps6ka2,
Rrp1b, Rybp, Sap18, Scin, Scrib, Septin4, Sfrp1, Sfrp4, Sirt1, Slit2, Sox4, Sphk2, Taf6, Tgfbr1, Tnfaip8, Tnfrsf8, Top2a, Unc13b, Usp27x, Utp11, Zfp622

Genes annotated directly: involved in, IEA; ISO (47):
Ripk1, Siah1, Emilin2, Neurl1, Mcu, Bcl6, Fadd, Diablol1, Casp2, Pycard, Clip3, Atm, Ccar2, Gadd45b, Ctla4, Ncoa1, Gzma, Gadd45g, Nlrc4, Cradd, Stpg1, Irf5, Tctn3, Ano6, Foxo3,
Sfrp2, Diablo, Cideb, Melk, E2f1, Ube2z, Qrich1, Tnfrsf12a, Apaf1, Wnt10b, Tfap4, Casp7, Tmc8, Rnf122, Plekhn1, Spdef, Ect2, Ankrd1, Pdcd5, Map3k20, Pdcd6, Slc27a4

Genes annotated directly: involved in, ISS; IEA; ISO (8):
- Rbm5 (RNA binding motif protein 5)
- Prr7 (proline rich 7 (synaptic))
- C1qbp (complement C1q binding protein)
- Adamtsl4 (ADAMTS-like 4)
- Aifm1 (apoptosis inducing factor, mitochondria associated 1)
- Dnaja1 (DnaJ heat shock protein family (Hsp40) member A1)
- Olfm1 (olfactomedin 1)
- Bin1 (bridging integrator 1)

Genes annotated directly: acts upstream of, ISO (4):
- Klf11 (KLF transcription factor 11)
- Mir146a (microRNA 146a)
- Mir23a (microRNA 23a)
- Mir27a (microRNA 27a)

Genes annotated directly: involved in, IBA; ISO (4):
Dapk1, Mtch2, Jmy, Bad

Further genes annotated to more specific terms (294):
AABR07054614.1, Adam8, Adipoq, Adora2a, Agrn, Agt, Agtr2, Aimp2, Akap12, Akr1c3, Alox12, Ar, Arrb2, Ascl1, Atf2, Atf3, Atf4, Atp2a2, Bace1, Bag1, Bcap31, Bcl2l14, Bdnf, Becn1, Bmpr1b,
Brms1, Btg1, Bub1, Camk2a, Camk2b, Camk2d, Capn1, Capn2, Carm1, Cav1, Ccl2, Ccl3, Ccl5, Ccn2, Ccr5, Cd160, Cd24, Cd248, Cd274, Cd40, Cd40lg, Cd44, Cd47, Cdc34, Cdc42,
Cdk5, Cdk5r1, Cers6, Cflar, Chek2, Chmp2a, Col18a1, Cryba1, Ctnna1, Ctsc, Ctsh, Cxcr2, Cxcr3, Cyct, Cyld, Dedd2, Dlc1, E2f3, Ecscr, Egr1, Ei24, Eif2ak3, Eif2s1, F3, Faf1,
Fap, Fbh1, Fbxo32, Fbxw7, Fcar, Fgfr3, Fis1, Fndc1, Fnip1, G0s2, Gapdh, Gata6, Gch1, Grik2, Grik5, Grk2, Grn, Grp, Gsdme, Gsk3a, Gsn, H19, Hcar2, Hdac1, Hdac3,
Hdac4, Hmgcr, Hoxa13, Hsf1, Hspd1, Htr2a, Hyal2, Icam1, Ifnb1, Il10, Il12a, Il12b, Il19, Il20ra, Inca1, Inhba, Inhbb, Isl1, Itga1, Itga4, Itm2c, Jak3, Knl1, Lck, Lep,
Lgals5, Ltbr, Ltk, Lyn, Maged1, Mal, Map2k7, Mef2c, Mff, Mfn2, Mir1, Mir101-2, Mir101a, Mir125a, Mir132, Mir140, Mir144, Mir186, Mir1a-1, Mir200a, Mir210, Mir222, Mir24-1, Mir24-2, Mir26b,
Mir27b, Mir28, Mir34a, Mir375, Mir449a, Mir675, Mir96, Mir98, Msx1, Mtor, Musk, Myb, Mybbp1a, Mybl2, Myc, Nacc2, Ncf2, Nck1, Nck2, Ndufa13, Nfkbid, Nherf1, Nkx3-1, Nos1, Nox1,
Nqo1, Nqo2, Nr3c1, Nr4a3, Nupr1, Optn, Osm, Pak2, Pak3, Park7, Pcsk9, Pdcd10, Pdcd4, Pdcd7, Pdia3, Pea15, Perp, Phb1, Pias4, Pik3cb, Pik3cd, Pin1, Pitx3, Pla2g1b, Pla2r1,
Plcg1, Pml, Pou4f2, Ppargc1a, Ppp1ca, Ppp2ca, Ppp2r1a, Ppp2r1b, Ppp2r2b, Prdm11, Prkci, Prkra, Prnp, Ptger2, Ptger3, Ptger4, Ptgis, Ptpn1, Ptpn2, Ptprc, Ptrh2, Rad9a, Ralbp1, Rapgef2, Rapsn,
Rbm10, Ret, Rgcc, Rhoa, Rilpl1, Ripk3, Rnf183, Rpl26, Rps3, Rps3l1, Rps7, RT1-M3-1, Runx3, S100a8, S100a9, Selplg, Serinc3, Sfpq, Sh3glb1, Siglec1, Sik1, Sirt2, Skil, Smad4, Sod1,
Sod2, Sort1, Sp1, Spop, Srpk2, Srpx, St8sia2, Stk17b, Stub1, Styxl1, Tfap2a, Tfap2b, Thbs1, Tia1, Tigar, Tle5, Tlr2, Tlr6, Tnfrsf1b, Tnfsf11, Tnfsf12, Tnfsf14, Tnfsf15, Tp53bp1, Tp53bp2,
Tp63, Tpd52l1, Traf2, Traf7, Trim39, Trps1, Ubb, Ube2m, Unc5b, Vdr, Vnn1, Wdr35, Wnt5a, Wwox, Xbp1, Zc3h12a, Zc3h8, Zfas1, Zswim2

GO term: positive regulation of apoptotic process
Any process that activates or increases the frequency, rate or extent of cell death by apoptotic process.
Identifier: GO:0043065
Synonyms: up regulation of apoptosis; up-regulation of apoptosis; upregulation of apoptosis
Parent terms: is a regulation of apoptotic process; is a positive regulation of programmed cell death
Regulates: positively regulates apoptotic process
Child terms with annotated genes: positive regulation of muscle cell apoptotic process (59); positive regulation of myeloid cell apoptotic process (11); positive regulation of glial cell apoptotic process (5); positive regulation of neuron apoptotic process (116); positive regulation of execution phase of apoptosis (20); positive regulation of epithelial cell apoptotic process (24); positive regulation of fat cell apoptotic process (1); positive regulation of apoptotic process involved in development (8); positive regulation of leukocyte apoptotic process (36); positive regulation of anoikis (7); positive regulation of fibroblast apoptotic process (7); positive regulation of endothelial cell apoptotic process (33); positive regulation of mesenchymal cell apoptotic process (4); positive regulation of apoptotic signaling pathway (182)
